Organism: Schizosaccharomyces pombe
Source: Gene Ontology annotations
Aspect: biological process
Evidence codes: IDA direct assay; IEA electronic annotation; IMP mutant phenotype

Genes annotated directly (3):
- ntp1 (alpha,alpha-trehalase Ntp1): involved in, IDA PMID:12153582; IEA
- tpp1 (trehalose-6-phosphate phosphatase Tpp1): involved in, IMP PMID:11004189; IDA PMID:12153582
- tps1 (alpha,alpha-trehalose-phosphate synthase (UDP-forming)): involved in, IDA PMID:12153582

Complexes and other annotated entities (1):
- Trehalose-6-phosphate synthase/phosphatase complex: involved in, IDA PMID:12153582

Further genes annotated to more specific terms (3):
SPOM_SPAC22F8.05, tps2, tps3

GO term: trehalose metabolic process
The chemical reactions and pathways involving trehalose, a disaccharide that consists of two molecules of glucose and is isomeric with sucrose.
Identifier: GO:0005991
Synonyms: mycose metabolic process; mycose metabolism; mykose metabolic process; mykose metabolism; trehalose metabolism
Parent terms: is a disaccharide metabolic process
Child terms with annotated genes: trehalose biosynthetic process (5); trehalose catabolic process (1)
